# positive regulation of protein autophosphorylation

Organism: Saccharomyces cerevisiae S288C
Source: Gene Ontology annotations
Aspect: biological process
Evidence codes: IDA direct assay; IMP mutant phenotype

Any process that activates or increases the frequency, rate or extent of the phosphorylation by a protein of one or more of its own residues.

Genes annotated directly (1):
- SSP2 (Ssp2p): involved in, IDA (has input SMK1) PMID:23207907; IDA PMID:23207907; IMP (has input SMK1) PMID:23207907; IMP PMID:23207907

Identifier: GO:0031954
Synonyms: positive regulation of protein amino acid autophosphorylation; up regulation of protein amino acid autophosphorylation; up-regulation of protein amino acid autophosphorylation; upregulation of protein amino acid autophosphorylation
Parent terms: is a positive regulation of protein phosphorylation; is a regulation of protein autophosphorylation
Regulates: positively regulates protein autophosphorylation
